Transcription factor: GLI4 (GLI family zinc finger 4)
Species: Homo sapiens
Database: ChEA3 tissue library, adipose
Content: genes co-expressed with the factor in samples of this tissue

Co-expressed genes (300):
TMEM175, ABHD17A, LRP3, CCDC106, ZFTRAF1, ZNF358, UCKL1, GET4, SLC2A4RG, DPP7, MRPL38, MRPL41, FBXW5, ASPSCR1, TMEM259, DECR2, CPTP, CTBP1, GTPBP6, ZNF768, C1orf159, TP53I13, KIFC2, POLR2E, RFNG,
PPP1R16A, AGPAT2, DUS1L, HMG20B, UBXN6, MIIP, SPSB3, MADCAM1, POLR2L, LIME1, MCRIP1, PIGQ, PNPLA2, MYL5, ZNF524, PARP10, LRFN4, TMUB1, RHOT2, WFS1, NOXA1, ARL2, MAP3K10, FASTK, ATG4B,
GRINA, ZFPL1, SCAND1, RBM42, NAPA, INPP5E, ZGPAT, FAM174C, RILP, TMEM143, RAB11B, CDK2AP2, IGSF8, NDUFB7, GAS2L1, POLRMT, IDUA, PNKP, RNF208, EGLN2, SLC25A10, STRN4, SELENOO, MMP15, MBD3,
TSR3, ATP5F1D, SSBP4, MIB2, NME3, ABCD1, NDUFS8, ARRDC1, IRX2-DT, H2AJ, GIPC1, SLC38A10, GPS1, TSPO, SDR39U1, PAXX, CKB, ALDH16A1, FBXL15, BTBD2, HSPB2-C11orf52, NDUFA11, PACS2, LZTR1, TRMT2A,
RNPEPL1, TYSND1, CST3, TRIR, MRPL4, STK11, SAMD1, CRAT, PIN1, FAAP20, ZDHHC8, NELFA, C1orf35, AURKAIP1, MAP1LC3A, TRMT61A, PIDD1, DMPK, RP4-583P15.15, LZTS2, TOLLIP, GPT, RAB4B, PWWP2B, CDC34,
GPX1, BRAT1, MTG2, PEX10, CACTIN, KIAA2013, UBE2J2, INF2, GPER1, MRPS34, DGAT1, CAPN10, MRPS26, PFKL, ZBTB7B, E4F1, BRF1, NDUFV1, RPS19BP1, C16orf86, SIGIRR, H1-10, MRPL34, NR1H2, BOK,
REPIN1, OXLD1, SLC27A1, RABL6, TRAPPC6A, NPEPL1, INTS11, TAF6L, BBLN, CEP170B, CHADL, NHERF2, STPG3, BAD, SIVA1, CLUH, CFD, SIX5, C1QTNF4, SCNN1D, SF3A2, SLC29A4, NAPRT, IKBKG, CYB5R3,
PALM, TNK2, PHLDA3, C8orf82, NME4, KLHL22, MPST, MZT2B, SLC75A1, RALY, TELO2, TMCO4, NPDC1, ALKBH7, CCDC124, ARHGEF40, DNAJC30, RANBP3, DVL1, ECI1, MRPL43, MACROD1, NLRX1, QTRT1, MXD4,
FAM89B, MICOS13, HDAC10, CFAP410, LMF1, PIM3, SOD3, AC005077.14, METTL26, MRPL28, TSPAN4, MESP1, CHCHD10, FBXL6, NUDT8, EFNB1, PTDSS2, ADCK5, ARSA, GSDMD, MLF2, WIZ, NAGLU, ANTKMT, WRAP73,
OGFR, PLA2G6, COQ8B, TMEM129, NOSIP, COX5B, GTPBP3, GNPTG, CAVIN3, IRF2BP1, PIAS4, GPAA1, CLCN7, LOC440461, ABCA2, COX8A, TYK2, DDA1, CORO1B, PPP2R3B, SLC39A3, BRICD5, AKT1, PRR14, SSNA1,
EXD3, DPM3, MAF1, G6PC3, DGKZ, TUSC1, SNX21, AKAP8L, COX6A1, FRS3, ZNF865, ARL8A, CSNK1G2, NECAB3, CLEC3B, FPGS, UQCR11, CHLSN, ATG4D, DDT, TMEM160, BSG, SCRN2, SYCE1L, CCS,
PHPT1, PC, YBX2, CCDC154, STUB1, RAB40C, LMF2, LIPE, PPP1R12C, MOSPD3, ACBD4, NT5C, GAK, ZNF787, EME2, ZC3H3, LRRC75B, ACADS, CROCC, ACAP3, COL18A1, AP5Z1, RDH5, HEXD, RHBDD3
